# nuclear outer membrane-endoplasmic reticulum membrane network

Organism: Caenorhabditis elegans
Source: Gene Ontology annotations
Aspect: cellular component
Further genes annotated only to more specific terms: 377
Evidence codes: IBA biological aspect of ancestor; IDA direct assay

The continuous network of membranes encompassing the nuclear outer membrane and the endoplasmic reticulum membrane.

Genes annotated directly (2):
- F18H3.4 (Lebercilin domain-containing protein): is active in, IBA
- sca-1 (Calcium-transporting ATPase): located in, IDA PMID:11559701

Identifier: GO:0042175
Synonyms: nuclear membrane-endoplasmic reticulum continuum; nuclear membrane-ER network
Parent terms: is a membrane; part of endomembrane system
Child terms with annotated genes: nuclear outer membrane (6); endoplasmic reticulum membrane (372); Nem1-Spo7 phosphatase complex (2)
